POU2F1 (POU class 2 homeobox 1)
Homo sapiens, LncTarD

Positively regulated targets (1):
- DLX6-AS1 (DLX6 antisense RNA 1): Gastric cancer, cell proliferation(+);cell migration(+);cell invasion(+);epithelial to mesenchymal transition(+); PMID 31463827
